regulation of asymmetric cell division (GO:0009786)
Caenorhabditis elegans, WormEnrichr library GO Biological Process GeneRIF Predicted zscore

Set type: genes predicted for the term from their co-expression with genes already linked to it

Genes (200):
afd-1, alg-2, ama-1, ani-1, apc-17, apr-1, arid-1, arrd-4, atg-9, attf-3, B0511.12, baz-2, bet-1, bet-2, bltp-2, C06B8.7, C50F2.2, C52B9.8, cam-1, cbp-1, ccr-4, cdc-25.2, cdh-4, ced-11, chd-3,
chd-7, cip-2A, citk-1, cls-3, cmtr-1, cnk-1, cnt-2, coh-1, crb-1, csk-1, daf-1, ddr-2, dhhc-8, din-1, dip-2, dlg-1, dpy-21, dpy-22, dpy-27, dpy-28, ebax-1, efn-4, egl-27, egrh-3, emb-5,
F12F6.1, F39C12.1, F41H10.3, F46H5.4, fnip-2, fzr-1, gck-4, gei-4, gei-8, gex-2, gogo-1, grdn-1, gsox-1, H05C05.1, hcp-1, hcp-6, hex-3, him-1, hmp-1, hmp-2, hmr-1, hrpr-1, hrpu-1, icp-1, igcm-3,
inx-3, jac-1, jmjd-2, K10C3.4, kin-4, klp-20, lat-1, ldb-1, let-418, let-526, let-711, let-765, lgl-1, lin-13, lin-36, lin-38, lron-11, M03C11.3, mab-20, maco-1, magi-1, magu-1, mask-1, mbk-2, mcd-1,
mel-11, mel-28, mep-1, mig-38, mrck-1, mtm-3, mtm-5, nhl-2, nlr-1, npp-3, npp-7, par-3, pbrm-1, phf-10, pis-1, plx-1, pole-1, pop-1, ppm-1.D, pqe-1, pqn-15, pqn-20, pqn-41, pqn-59, pqn-65,
pqn-80, pqn-87, prp-8, ptp-3, rbc-2, rbm-26, rbr-2, rga-4, rig-4, rin-1, sam-10, sas-1, sax-2, sax-3, sax-7, scc-3, sdc-3, sel-8, set-16, set-26, sfa-1, sma-1, smc-3, smc-4, smk-1,
snf-6, snrp-200, sop-3, spat-3, spc-1, src-1, ssl-1, sup-17, sup-26, sur-2, swsn-1, swsn-4, swsn-7, syd-2, T09B4.5, T24B8.7, T26C12.3, taf-6.2, tam-1, ten-1, tlk-1, tmem-131, tol-1, top-2, tres-1,
trpp-9, trr-1, tsct-2, ubr-5, unc-33, unc-34, unc-40, unc-70, unc-71, unc-84, vab-1, vps-50, W04A8.6, wnk-1, wve-1, xpo-1, Y39G10AR.11, Y48G1C.8, Y50D7A.8, Y77E11A.7, Y92H12BM.1, Y92H12BR.7, zfp-1, ztf-6, zyg-9
